Organism: Homo sapiens
Source: Enrichr library HuBMAP ASCTplusB augmented 2022
Set type: marker genes of a cell type
Resource: https://hubmapconsortium.github.io/ccf-asct-reporter/

Genes (106):
GLUD2, SSTR3, CCL2, IL2RB, CCN4, MEDAG, PDGFRA, PRF1, PDCD1, DOK5, IRF9, MVP, HLA-B, FGL2, SFRP2, PLIN2, CTLA4, MYCT1, STAB1, TPT1, NAGK, GPAT2, FTL, SERPING1, HGF,
EEF1B2, RPL10, CPXM2, RPL34, IGFBP7, HLA-C, STOM, CXCL12, POSTN, DES, MMP2, C1S, CSGALNACT2, FRZB, LDB2, VIM, PREX1, HMSD, PBXIP1, COL1A2, ZFP36, FABP4, ECEL1, SH3GLB1, IL33,
CCL14, GAS1, THY1, RPL41, TNFSF11, FASLG, CCL24, IL2RA, NOD2, PLEKHO1, PRRX1, TNFRSF4, CD4, EBI3, FOXP3, NNMT, IL21, SYNDIG1, HSPB7, SFRP4, NTRK2, PNRC1, PDPN, FXYD6, CNRIP1,
ETV7, ZFP36L2, THBS2, CXCL13, CD40LG, ENPP2, APOE, CETP, PDGFRB, STAT5A, CDH11, IGHV1-3, FGD5, TAGLN, RNASET2, CDH5, IL12RB2, CD34, TNFRSF8, CD79A, TNFRSF1B, PFDN5, RAMP2, ARRDC2, TRPC6,
RPS25, GGTA1P, ACKR1, C1QA, TEK, FDCSP

Gene set: Marginal Reticular Cell - Lymph Node
